natural killer cell inhibitory signaling pathway
Mus musculus, Gene Ontology annotations

The series of molecular signals initiated by an extracellular ligand binding to a receptor on the surface of a natural killer cell capable of inhibiting an immune effector process contributing to an immune response.

Identifier: GO:0002769
Synonyms: natural killer cell inhibitory signalling pathway; NK cell inhibitory signaling pathway
Parent terms: is a immune response-inhibiting cell surface receptor signaling pathway
Aspect: biological process
Evidence codes: IBA biological aspect of ancestor; IMP mutant phenotype; ISO sequence orthology

Genes annotated directly (2):
- Clec12b (C-type lectin domain family 12, member B): involved in, IBA; ISO
- Sh2d1b1 (SH2 domain containing 1B1): acts upstream of or within, IMP (occurs in natural killer cell) PMID:16127454
